Organism: Homo sapiens
Source: Enrichr library Enrichr Submissions TF-Gene Coocurrence
Set type: genes that most often occur with a transcription factor in gene lists submitted by users
Resource: http://amp.pharm.mssm.edu/Enrichr

Genes (299):
ABCA1, ABCC3, ACSL1, ADAMTS1, ADM, ADRB2, AHNAK, AKAP12, ALDH1A1, ALDH1A3, ALOX5AP, AMPD3, ANGPTL4, ANK1, ANPEP, ANXA1, ANXA3, AQP1, ATF3, AURKB, BASP1, BCL3, BCL6, BHLHE40, BIRC3,
BMP2, BTG2, C3, CA2, CAV1, CBR3, CCL2, CCL5, CCN1, CCN2, CCND1, CD14, CD274, CD36, CD44, CD55, CD74, CD82, CDKN1A, CEBPB, CEBPD, CELSR1, CHEK2, CLU, CMPK2,
COL1A1, COL5A1, CPA4, CREB5, CRISPLD2, CSRNP1, CSTB, CTSC, CTSD, CTSS, CXCL1, CXCL10, CXCL2, CXCL3, CXCL8, CXCR4, CYP1B1, DDIT4, DDR2, DHRS3, DLC1, DNPEP, DPP4, DRAM1, DUSP1,
DUSP4, DUSP5, DUSP6, EDN1, EGR1, EGR2, EMP1, ENC1, ENPP2, EPHX1, ERRFI1, ETS2, F3, F5, FADS1, FANCA, FBXO32, FGL2, FMO4, FN1, FOS, FOSB, FOSL1, FOSL2, G0S2,
GADD45A, GADD45B, GADD45G, GASK1B, GBP2, GBP3, GCH1, GCLM, GDF15, GEM, GLIPR1, GLUL, GPAT3, GPNMB, GPX3, GSN, H1-2, HBEGF, HCK, HECA, HMOX1, HOOK1, HOOK2, ICAM1, ID1,
ID2, ID3, IER3, IFI44, IFIH1, IFIT1, IFIT2, IFIT3, IFITM1, IFITM3, IGFBP3, IGFBP4, IL1B, IL1R1, IL1R2, IL1RN, IL6, IL7R, INHBA, IRAK3, IRF1, IRF7, IRS2, ISG15, ISG20,
ITGA5, ITM2C, JAG1, JUN, JUNB, KCNJ2, KLF4, LCN2, LGALS1, LGALS3, LGALS3BP, LIF, LMNA, LOX, LOXL2, LRIG1, MAFB, MAFF, MAP3K8, MGLL, MGST1, MLF2, MME, MMP9, MRTFA,
MT2A, MYC, NAMPT, NCOA3, NDRG1, NFIL3, NFKBIA, NFKBIZ, NIBAN1, NNMT, NQO1, NR4A2, NT5E, NUPR1, OASL, P4HA2, PAPSS2, PCDHB16, PDE4B, PDK4, PDLIM4, PFKFB3, PHLDA1, PIM1, PLA2G7,
PLAC8, PLAU, PLAUR, PLPP3, PMEPA1, POLR1G, PPP1R15A, PRDM1, PRG2, PRNP, PROCR, PRSS23, PRXL2A, PSMB8, PSMB9, PTGER4, PTGES, PTGS1, PTGS2, PTP4A3, PTX3, PXDN, PYGL, QPCT, RAB31,
RGS2, RHOB, RRM2, RSAD2, S100A10, S100A11, S100A4, S100A6, S100A8, S100A9, SAT1, SDC4, SELENBP1, SEMA3C, SERPINB2, SERPINB8, SERPINE1, SERPINE2, SGK1, SLC11A1, SLC16A3, SLC22A5, SLC25A37, SLC2A1, SLC2A3,
SLC39A8, SLC40A1, SLC7A11, SLC7A5, SLPI, SMIM29, SMOX, SOAT2, SOCS2, SOCS3, SOD2, SORL1, SPHK1, SPP1, SQOR, SRGN, STAT1, STOM, SULF2, TAP1, TENT5C, TFRC, TGFBI, TGM2, THBD,
THBS1, TIMP1, TIMP2, TIMP3, TINAGL1, TLR2, TNC, TNFAIP2, TNFAIP3, TNFAIP6, TNFRSF12A, TNFSF10, TRIB1, TXNIP, UBE2L6, UCP2, UPP1, VCAN, VDR, VEGFA, VIM, VSIG2, XK, ZFP36

Gene set: SLC22A4
